# munc134

Organism: Homo sapiens
Source: Harmonizome dataset GeneRIF Biological Term Annotations
Set type: biological term
Association: gene-biological term associations from literature-supported statements describing functions of genes
Measurement: association by literature curation

Genes (9):
RAB27A SCNN1G CFTR STXBP2 UNC13B PRF1 UNC13D LAMP1 SYTL5
